microRNA set: GO0001759 organ induction
Species: Mus musculus
Database: miEAA, miRWalk GO mature

microRNAs (13):
mmu-miR-106b-5p, mmu-miR-133a-3p, mmu-miR-17-5p, mmu-miR-181a-5p, mmu-miR-206-3p, mmu-miR-20a-5p, mmu-miR-21a-5p, mmu-miR-24-3p, mmu-miR-29c-3p, mmu-miR-31-5p, mmu-miR-324-3p, mmu-miR-758-3p, mmu-miR-7b-5p
